Organism: Mus musculus
Source: Mouse Genome Informatics, Mammalian Phenotype annotations of single-gene genotypes

Genes whose perturbation gives this phenotype (2):
- Lilrb4a (leukocyte immunoglobulin-like receptor, subfamily B, member 4A): Lilrb4a<tm1Ttk>/Lilrb4a<tm1Ttk> PMID:18792399
- Ifngr1 (interferon gamma receptor 1): Ifngr1<tm1Agt>/Ifngr1<tm1Agt> PMID:18552211

Phenotype: increased susceptibility to graft versus host disease
greater likelihood of developing clinical symptoms of anorexia, diarrhea, loss of hair, leukopenia, thrombocytopenia, growth retardation, and eventual death brought about by the a graft versus host reaction, which is an immunological attack mounted by a graft against the host because of tissue incompatibility when immunologically competent cells are transplanted to an immunologically incompetent host
Identifier: MP:0005672
Synonyms: decreased resistance to graft versus host disease; decreased resistance to graft vs host disease; decreased resistance to GVHD; increased susceptibility to graft vs host disease; increased susceptibility to GVHD
Parent terms: is a abnormal response to transplant
